Organism: Homo sapiens
Source: Enrichr library DisGeNET
Set type: genes associated with a disease
Resource: https://www.disgenet.org

Genes (11):
- MEFV (MEFV innate immunity regulator, pyrin)
- IFNG (interferon gamma)
- ITGA2 (integrin subunit alpha 2)
- TNF (tumor necrosis factor)
- CD4 (CD4 molecule)
- BTK (Bruton tyrosine kinase)
- CXCL10 (C-X-C motif chemokine ligand 10)
- TREM1 (triggering receptor expressed on myeloid cells 1)
- PSTPIP1 (proline-serine-threonine phosphatase interacting protein 1)
- PPP3CA (protein phosphatase 3 catalytic subunit alpha)
- CRP (C-reactive protein)

Set: Arthritis, Infectious
